Structure: hindlimb digit 4 phalanx pre-cartilage condensation
Species: Mus musculus
Database: Alliance of Genome Resources curated wild-type expression
Identifier: EMAPA:17732
Parent terms: is a hindlimb phalanx pre-cartilage condensation; part of hindlimb digit 4 mesenchyme
Aspect: anatomical structure

Genes expressed here (3):
- Gli1 (GLI-Kruppel family member GLI1): (TS21, RNA in situ) PMID:11118883; (TS21, RNA in situ) PMID:9152005
- Rara (retinoic acid receptor, alpha): (TS21, RNA in situ) PMID:10842077
- Sox9 (SRY (sex determining region Y)-box 9): (TS21, RNA in situ) PMID:20034107
